PMC12819092-BJH-208-295-s001.docx-0-STAT3_STAT3
Homo sapiens, Harmonizome dataset Rummagene Transcription Factor Associations 2026

Study: PMC12819092
Set type: transcription factor
Association: gene-transcription factor associations from automated text-mining of biomedical literature
Measurement: association by text-mining

Genes (14):
- U2AF1 (U2 small nuclear RNA auxiliary factor 1)
- JAK3 (Janus kinase 3)
- RTEL1 (regulator of telomere elongation helicase 1)
- PEG3 (paternally expressed 3)
- ATM (ATM serine/threonine kinase)
- TET2 (tet methylcytosine dioxygenase 2)
- WT1 (WT1 transcription factor)
- CSNK1A1 (casein kinase 1 alpha 1)
- CSMD1 (CUB and Sushi multiple domains 1)
- ZRSR2 (zinc finger CCCH-type, RNA binding motif and serine/arginine rich 2)
- U2AF2 (U2 small nuclear RNA auxiliary factor 2)
- TP53 (tumor protein p53)
- HRAS (HRas proto-oncogene, GTPase)
- ATRX (ATRX chromatin remodeler)
